Organism: Homo sapiens
Source: Gene Ontology annotations
Aspect: biological process
Evidence codes: IDA direct assay; IEA electronic annotation; IMP mutant phenotype; ISS sequence or structural similarity

Genes annotated directly (5):
- AFDN (afadin, adherens junction formation factor): involved in, ISS (has end location cell-cell junction) PMID:23990464
- GORASP2 (golgi reassembly stacking protein 2): involved in, IMP PMID:21884936; IMP PMID:27062250; IDA PMID:28067262; IEA
- RDX (radixin): involved in, ISS (occurs in thyroid follicular cell; has input RAPGEF3); IEA
- NECTIN3 (nectin cell adhesion molecule 3): involved in, ISS (has target end location cell-cell junction); IEA
- GORASP1 (golgi reassembly stacking protein 1): involved in, IMP PMID:21884936; IEA

Further genes annotated to more specific terms (45):
- AMN (amnion associated transmembrane protein)
- ANK3 (ankyrin 3)
- ARFRP1 (ARF related protein 1)
- ATP6AP1 (ATPase H+ transporting accessory protein 1)
- BBS1 (Bardet-Biedl syndrome 1)
- BBS2 (Bardet-Biedl syndrome 2)
- BLZF1 (basic leucine zipper nuclear factor 1)
- GGA1 (golgi associated, gamma adaptin ear containing, ARF binding protein 1)
- GGA2 (golgi associated, gamma adaptin ear containing, ARF binding protein 2)
- GGA3 (golgi associated, gamma adaptin ear containing, ARF binding protein 3)
- GOLGA4 (golgin A4)
- GOLGA7 (golgin A7)
- GOLPH3 (golgi phosphoprotein 3)
- GOLPH3L (golgi phosphoprotein 3 like)
- GRIP1 (glutamate receptor interacting protein 1)
- GRIP2 (glutamate receptor interacting protein 2)
- KIF13A (kinesin family member 13A)
- KRT18 (keratin 18)
- LRRC7 (leucine rich repeat containing 7)
- MACF1 (microtubule actin crosslinking factor 1)
- NSF (N-ethylmaleimide sensitive factor, vesicle fusing ATPase)
- NSG1 (neuronal vesicle trafficking associated 1)
- OPTN (optineurin)
- PHAF1 (phagophore assembly factor 1)
- PREPL (prolyl endopeptidase like)
- RAB10 (RAB10, member RAS oncogene family)
- RAB11A (RAB11A, member RAS oncogene family)
- RAB11FIP3 (RAB11 family interacting protein 3)
- RAB26 (RAB26, member RAS oncogene family)
- RAB31 (RAB31, member RAS oncogene family)
- RAB34 (RAB34, member RAS oncogene family)
- RAB7A (RAB7A, member RAS oncogene family)
- RAB8A (RAB8A, member RAS oncogene family)
- RILPL1 (Rab interacting lysosomal protein like 1)
- RILPL2 (Rab interacting lysosomal protein like 2)
- SCRIB (scribble planar cell polarity protein)
- SNAP23 (synaptosome associated protein 23)
- SORL1 (sortilin related receptor 1)
- SPTBN1 (spectrin beta, non-erythrocytic 1)
- SYS1 (SYS1 golgi trafficking protein)
- TRARG1 (trafficking regulator of GLUT4 (SLC2A4) 1 (gene/pseudogene))
- VAMP2 (vesicle associated membrane protein 2)
- VAMP5 (vesicle associated membrane protein 5)
- VAMP7 (vesicle associated membrane protein 7)
- VPS35 (VPS35 retromer complex component)

GO term: establishment of protein localization to plasma membrane
The directed movement of a protein to a specific location in a plasma membrane.
Identifier: GO:0061951
Parent terms: is a establishment of protein localization to membrane
Child terms with annotated genes: Golgi to plasma membrane protein transport (31); endosome to plasma membrane protein transport (13); protein transport from ciliary membrane to plasma membrane (2)
